# regulation of establishment of protein localization to chromosome

Organism: Mus musculus
Source: Gene Ontology annotations
Aspect: biological process
Evidence codes: IBA biological aspect of ancestor; IEA electronic annotation; ISO sequence orthology; ISS sequence or structural similarity

Any process that modulates the frequency, rate or extent of the directed movement of a protein to a specific location on a chromosome.

Genes annotated directly (1):
- Spidr (scaffolding protein involved in DNA repair): involved in, ISS; IBA; IEA; ISO

Further genes annotated to more specific terms (6):
Acd, Cct6a, Tcp1, Terf1, Usp7, Wrap53

Identifier: GO:0070202
Synonyms: regulation of establishment of protein localisation to chromosome
Parent terms: is a regulation of establishment of protein localization
Regulates: regulates establishment of protein localization to chromosome
Child terms with annotated genes: regulation of establishment of protein localization to telomere (6)
